'de novo' cotranslational protein folding
Sus scrofa, Gene Ontology annotations

The process of assisting in the correct noncovalent assembly of the ribosome-bound nascent chains of a multidomain protein whilst other parts of the protein are still being translated.

Identifier: GO:0051083
Synonyms: 'de novo' co-translational protein folding; multidomain protein assembly; nascent polypeptide association
Parent terms: is a 'de novo' protein folding
Aspect: biological process
Evidence codes: IBA biological aspect of ancestor; IEA electronic annotation

Genes annotated directly (3):
- DNAJC2 (DnaJ heat shock protein family (Hsp40) member C2): involved in, IEA; IBA
- PBDC1 (polysaccharide biosynthesis domain containing 1): involved in, IBA
- TELO2 (telomere maintenance 2): involved in, IBA
